epidermal cell differentiation
Homo sapiens, Harmonizome dataset GO Biological Process Annotations 2015

The process in which a relatively unspecialized cell acquires specialized features of an epidermal cell, any of the cells making up the epidermis. (Gene Ontology, GO_0009913)

Link: http://amigo.geneontology.org/amigo/term/GO:0009913
Set type: biological process

Genes (77):
FA2H, MAP2K1, RBPJ, CTNNB1, OVOL2, TGM3, LORICRIN, KRT16, TP63, MADCAM1, ST14, TSG101, ERCC2, USH2A, EREG, IRF6, ADAM9, SPRR2A, PITX2, GAK, TGM1, WNT5A, EPHA2, ERCC3, STK4,
AKR1C3, LATS1, DSG4, KRT10, IVL, HDAC1, PAX6, INTU, FLG, CERS3, CDSN, CSTA, SCEL, SPRR2F, CUX1, CASP3, USH1C, JAG1, S100A7, ANXA1, MYO6, SPINK5, CLIC4, GFI1, MED1,
SPRR1B, SPRR2G, GRXCR1, LATS2, POU4F3, PIP5K1A, FOXN1, MCOLN3, DSP, SPRR1A, SMARCA4, SPRR3, GLI1, OVOL1, POU2F3, SAV1, ACER1, TXNIP, HDAC2, WNT16, YAP1, SPRR2B, HES5, NOTCH1, KLF4,
POU3F1, EVPL
